mmu-miR-6943-5p
Mus musculus, DIANA-TarBase v9

Targets supported by HITS-CLIP (3):
Eif4g2, Hspa5, Npc2
